TG(22:5(4Z,7Z,10Z,13Z,16Z)/18:2(9Z,12Z)/22:5(4Z,7Z,10Z,13Z,16Z))
Homo sapiens, Harmonizome dataset HMDB Metabolites of Enzymes

Link: http://www.hmdb.ca/metabolites/HMDB55029
Set type: metabolite
Association: protein-metabolite associations by manual literature curation
Measurement: association by literature curation

Genes (34):
LIPA, MOGAT3, DGAT1, CD36, LPL, APOC3, APOB, CES1, MOGAT1, APOA5, MTTP, PNPLA3, CETP, MGLL, P4HB, APOA1, PNLIPRP2, PLB1, LIPF, DGAT2, CPT2, CEL, PNPLA4, SLC27A1, APOA4,
APOE, PNLIP, PNLIPRP1, CPT1A, LIPG, CPT1B, MOGAT2, LIPC, LIPE
